# HYDROXYZINE

Organism: Homo sapiens
Source: Probes & Drugs

Targets (35):
- ABCB11 (ATP binding cassette subfamily B member 11): biochemical pActivity 4.14
- ADRA1A (adrenoceptor alpha 1A): biochemical pActivity 6.02; cellular pActivity 5.01
- ADRA1B (adrenoceptor alpha 1B): biochemical pActivity 6.52
- ADRA1D (adrenoceptor alpha 1D): biochemical pActivity 6.52
- ADRA2A (adrenoceptor alpha 2A): biochemical pActivity 4.89
- ADRA2B (adrenoceptor alpha 2B): biochemical pActivity 5.1
- ADRA2C (adrenoceptor alpha 2C): biochemical pActivity 5.64
- ALOX15 (arachidonate 15-lipoxygenase): biochemical pActivity 4.6
- AMPC: biochemical pActivity 4.35
- CHRM2 (cholinergic receptor muscarinic 2): biochemical pActivity 5.04
- CYP3A4 (cytochrome P450 family 3 subfamily A member 4): biochemical pActivity 4.7
- DRD2 (dopamine receptor D2): biochemical pActivity 6.02
- DRD3 (dopamine receptor D3): biochemical pActivity 6.54
- DRD4 (dopamine receptor D4): biochemical pActivity 5.07
- ERVW-1 (endogenous retrovirus group W member 1, envelope): biochemical pActivity 5.2
- FBXO3 (F-box protein 3): biochemical pActivity 4.78
- FFP: biochemical pActivity 4.31
- HIF1A (hypoxia inducible factor 1 subunit alpha): biochemical pActivity 5.1
- HRH1 (histamine receptor H1): inverse agonist, antagonist; biochemical pActivity 8.7; cellular pActivity 6.35; drug target
- HRH2 (histamine receptor H2): biochemical pActivity 6.72
- HSD17B10 (hydroxysteroid 17-beta dehydrogenase 10): biochemical pActivity 4.7
- HTR2A (5-hydroxytryptamine receptor 2A): biochemical pActivity 7.06; cellular pActivity 5.22
- HTR2B (5-hydroxytryptamine receptor 2B): biochemical pActivity 6.8; cellular pActivity 5.66
- HTR5A (5-hydroxytryptamine receptor 5A): biochemical pActivity 6.55
- HTR6 (5-hydroxytryptamine receptor 6): biochemical pActivity 5.66
- HTR7 (5-hydroxytryptamine receptor 7): biochemical pActivity 5.17
- KCNH2 (potassium voltage-gated channel subfamily H member 2): inhibitor; biochemical pActivity 6.13
- KMT2A (lysine methyltransferase 2A): biochemical pActivity 4.72
- MAPT (microtubule associated protein tau): biochemical pActivity 4.78
- MEN1 (menin 1): biochemical pActivity 4.72
- OPRK1 (opioid receptor kappa 1): biochemical pActivity 5.06
- PTPN11 (protein tyrosine phosphatase non-receptor type 11): biochemical pActivity 6.5
- SLCO1B1 (solute carrier organic anion transporter family member 1B1): cellular pActivity 6.22
- SLCO1B3 (solute carrier organic anion transporter family member 1B3): cellular pActivity 5.97
- TGR: biochemical pActivity 4.25
